# Bhlhe40 (basic helix-loop-helix family, member e40)

Organism: Mus musculus
Source: TransmiR v3, ChIP-seq

Level 1: binding at a predicted promoter (199):
mmu-mir-7035 mmu-mir-19a mmu-mir-6928 mmu-mir-7021 mmu-mir-126a mmu-mir-200c mmu-mir-6995 mmu-mir-7001 mmu-mir-6927 mmu-mir-3535 mmu-mir-670 mmu-mir-7005 mmu-mir-6996 mmu-mir-101b mmu-mir-219b mmu-mir-702 mmu-mir-183 mmu-mir-719 mmu-mir-6387 mmu-mir-9-2 mmu-mir-5119 mmu-mir-6936 mmu-mir-5627 mmu-mir-759 mmu-mir-12192
mmu-mir-3065 mmu-mir-6924 mmu-mir-139 mmu-mir-8120 mmu-mir-8114 mmu-mir-185 mmu-mir-7688 mmu-mir-3089 mmu-mir-466j mmu-mir-26b mmu-mir-107 mmu-mir-6930 mmu-mir-7225 mmu-mir-7053 mmu-mir-704 mmu-mir-92b mmu-mir-27b mmu-mir-1191a mmu-mir-218-2 mmu-mir-12196 mmu-mir-1936 mmu-mir-706 mmu-mir-6939 mmu-mir-743b mmu-mir-6921
mmu-mir-3083b mmu-mir-6988 mmu-mir-5620 mmu-mir-21a mmu-mir-3473d mmu-mir-7009 mmu-mir-7055 mmu-mir-144 mmu-mir-7235 mmu-mir-743a mmu-mir-8100 mmu-mir-7038 mmu-mir-7029 mmu-mir-6386 mmu-mir-1970c mmu-mir-5136 mmu-mir-6236 mmu-mir-5130 mmu-mir-7681 mmu-mir-326 mmu-mir-23b mmu-mir-1900 mmu-mir-8108 mmu-mir-421 mmu-mir-3960
mmu-mir-7119 mmu-mir-142a mmu-mir-378a mmu-mir-8105 mmu-mir-6409 mmu-mir-7115 mmu-mir-3473e mmu-mir-7084 mmu-mir-7233 mmu-mir-350 mmu-mir-877 mmu-mir-219a-1 mmu-mir-9718 mmu-mir-3962 mmu-mir-10a mmu-mir-19b-1 mmu-mir-1942 mmu-mir-1962 mmu-mir-7237 mmu-mir-8119 mmu-mir-6899 mmu-mir-101c mmu-mir-7023 mmu-mir-6982 mmu-mir-3087
mmu-mir-7044 mmu-mir-7030 mmu-mir-8091 mmu-mir-1956 mmu-mir-17 mmu-mir-7022 mmu-mir-7212 mmu-mir-92a-1 mmu-mir-129-2 mmu-mir-7671 mmu-mir-8096 mmu-mir-96 mmu-mir-681 mmu-mir-5623 mmu-mir-22 mmu-mir-8112 mmu-mir-762 mmu-mir-7048 mmu-mir-7008 mmu-mir-8115 mmu-mir-6987 mmu-mir-7082 mmu-mir-20a mmu-mir-141 mmu-mir-3471-1
mmu-mir-6934 mmu-mir-3109 mmu-mir-8102 mmu-mir-1946b mmu-mir-688 mmu-mir-12193 mmu-mir-1981 mmu-mir-146b mmu-mir-652 mmu-mir-7061 mmu-mir-684-2 mmu-mir-18a mmu-mir-12186 mmu-mir-12197 mmu-mir-1191b mmu-mir-6935 mmu-mir-12201 mmu-mir-6974 mmu-mir-2861 mmu-mir-1970b mmu-mir-7658 mmu-mir-7012 mmu-mir-6926 mmu-mir-6903 mmu-mir-3088
mmu-mir-6993 mmu-mir-374b mmu-mir-7000 mmu-mir-5135 mmu-mir-1982 mmu-mir-7651 mmu-mir-1893 mmu-mir-7031 mmu-mir-713 mmu-mir-451a mmu-mir-7666 mmu-mir-1963 mmu-mir-6953 mmu-mir-12188 mmu-mir-12180 mmu-mir-5103 mmu-mir-8111 mmu-mir-5113 mmu-mir-331 mmu-mir-1968 mmu-mir-1950 mmu-mir-3086 mmu-mir-182 mmu-mir-484 mmu-mir-497b
mmu-mir-24-1 mmu-mir-3105 mmu-mir-3062 mmu-mir-693 mmu-mir-7116 mmu-mir-7650 mmu-mir-8099-1 mmu-mir-7220 mmu-mir-6922 mmu-mir-203 mmu-mir-6937 mmu-mir-101a mmu-mir-6957 mmu-mir-8116 mmu-mir-7227 mmu-mir-6374 mmu-mir-7088 mmu-mir-1948 mmu-mir-3100 mmu-mir-151 mmu-mir-1933 mmu-mir-7017 mmu-mir-1932 mmu-mir-1945

Level 2: binding at a promoter supported by high-throughput data (157):
mmu-mir-6920, mmu-mir-7068, mmu-mir-3112, mmu-mir-1249, mmu-mir-6962, mmu-mir-7036a, mmu-mir-8098, mmu-mir-1894, mmu-mir-186, mmu-mir-491, mmu-mir-5101, mmu-mir-7003, mmu-mir-3094, mmu-mir-1927, mmu-mir-29b-2, mmu-mir-181b-1, mmu-mir-7669, mmu-mir-6904, mmu-mir-6966, mmu-mir-221, mmu-mir-7092, mmu-mir-8107, mmu-mir-1964, mmu-mir-301b, mmu-mir-7219,
mmu-mir-8095, mmu-mir-7043, mmu-let-7d, mmu-mir-7683, mmu-mir-8094, mmu-mir-7663, mmu-mir-6938, mmu-mir-6946, mmu-mir-7033, mmu-mir-6516, mmu-mir-6971, mmu-mir-5121, mmu-mir-6913, mmu-mir-700, mmu-mir-1967, mmu-mir-7016, mmu-mir-692-2, mmu-mir-1190, mmu-mir-6931, mmu-mir-7676-2, mmu-mir-6975, mmu-mir-707, mmu-mir-6954, mmu-mir-6418, mmu-mir-147,
mmu-mir-146a, mmu-mir-324, mmu-mir-7042, mmu-mir-6907, mmu-mir-6917, mmu-mir-7058, mmu-mir-7034, mmu-mir-8101, mmu-mir-7670, mmu-mir-7647, mmu-mir-5114, mmu-mir-7071, mmu-mir-692-3, mmu-mir-687, mmu-mir-6769b, mmu-mir-343, mmu-mir-744, mmu-mir-6910, mmu-mir-7054, mmu-mir-6956, mmu-mir-148a, mmu-mir-5098, mmu-mir-499, mmu-mir-7059, mmu-mir-3057,
mmu-mir-5129, mmu-mir-8092, mmu-mir-8104, mmu-mir-5619, mmu-mir-682, mmu-mir-6990, mmu-mir-16-2, mmu-mir-222, mmu-mir-5122, mmu-mir-7687, mmu-mir-29b-1, mmu-let-7i, mmu-mir-6994, mmu-mir-15a, mmu-mir-7a-1, mmu-let-7f-1, mmu-mir-7652, mmu-mir-181a-1, mmu-mir-15b, mmu-mir-155, mmu-mir-7674, mmu-mir-6967-2, mmu-mir-6541, mmu-mir-6391, mmu-mir-3069,
mmu-mir-7006, mmu-let-7a-1, mmu-mir-6951, mmu-mir-7649, mmu-mir-3082, mmu-mir-761, mmu-mir-6998, mmu-mir-1938, mmu-mir-6989, mmu-mir-6979, mmu-mir-5618, mmu-mir-3084-1, mmu-mir-6970, mmu-mir-6905, mmu-mir-8097, mmu-mir-3084-2, mmu-mir-5120, mmu-mir-6986, mmu-mir-6912, mmu-mir-30d, mmu-mir-5128, mmu-mir-29a, mmu-mir-7069, mmu-mir-7081, mmu-mir-7672,
mmu-mir-1949, mmu-mir-7089, mmu-mir-7675, mmu-mir-130b, mmu-mir-3091, mmu-mir-7052, mmu-mir-5131, mmu-mir-6977, mmu-mir-7677, mmu-mir-339, mmu-mir-6968, mmu-mir-7655, mmu-mir-5046, mmu-mir-3064, mmu-mir-140, mmu-mir-6967-1, mmu-mir-361, mmu-mir-29c, mmu-mir-6908, mmu-mir-6963, mmu-mir-664, mmu-mir-5125, mmu-mir-1843a, mmu-mir-103-1, mmu-mir-7093,
mmu-mir-6911, mmu-mir-3077, mmu-mir-5100, mmu-mir-320, mmu-mir-7653, mmu-mir-7037, mmu-mir-16-1
